Microbacterium testaceum StLB037: curated Gene Ontology annotations
Source: UniProt-GOA
Evidence codes: EXP inferred from experiment

acyl-L-homoserine-lactone lactonohydrolase activity (molecular function, GO:0102007)
- aiiM (N-acyl homoserine lactonase): enables, EXP PMID:20173075
